# negative regulation of retinoic acid receptor signaling pathway

Organism: Homo sapiens
Source: miEAA, miRPathDB GO Biological process mature

microRNAs (1):
hsa-miR-423-3p
